cellular response to electrical stimulus
Canis lupus familiaris, Gene Ontology annotations

Any process that results in a change in state or activity of a cell (in terms of movement, secretion, enzyme production, gene expression, etc.) as a result of an electrical stimulus.

Identifier: GO:0071257
Parent terms: is a response to electrical stimulus; is a cellular response to abiotic stimulus
Aspect: biological process
Evidence codes: IEA electronic annotation

Genes annotated directly (3):
- NEUROD2 (neuronal differentiation 2): involved in, IEA
- PALM (paralemmin): involved in, IEA
- PTEN (phosphatase and tensin homolog): involved in, IEA
